LYL1 (LYL1 basic helix-loop-helix family member)
Homo sapiens, ChEA3 tissue library, pancreas

Content: genes co-expressed with the factor in samples of this tissue

Co-expressed genes (300):
FYB1, PRKCB, BIN2, TASL, NFE2, PLEK, TRIM58, CST7, BTK, NCF1, WIPF1, PIP4K2A, TIPE2, WAS, TFEC, CASP5, SLA, JAML, TNFSF8, FLI1, FPR1, FCN1, KLF1, NCF4, MEF2C,
CYBB, LCP2, ARHGDIB, PHOSPHO1, CALHM6, SCLT1, IRAG2, FLACC1, STAP1, CD300E, H4C13, RAB8A, SP140, PSTPIP1, NCF1B, MPEG1, ATP8B4, FGL2, LY86, GIMAP8, BANK1, FAM78A, SNX20, PSTPIP2, APBB1IP,
FGR, SPTA1, TRGC2, PIK3CG, SEPTIN6, SIGLEC9, ANO2, IFIT1B, GVINP1, C1orf162, RUFY1, ARHGAP9, LGALS12, AOAH, AC009950.1, SPIC, RCSD1, EPB41, CA1, CD53, LRRK2, EVI2A, GPSM3, ABI3, DOCK2,
DOK3, CD2, RNASE2, GIMAP2, AC005086.3, PTPRC, DOCK8, FAM30C, NCKAP1L, STK4, TYROBP, S100A12, ARHGEF6, CASP1, MNDA, ZEB2, NIN, DOK2, GIMAP4, FCER1G, AIF1, GIMAP5, MEFV, GIMAP6, CD96,
NCR1, GAPT, ARHGAP25, GIMAP1, SLFN14, IL16, CD244, CXCR1, CYTIP, FAM30B, H3C11, RHAG, UBASH3A, MYO1G, HACD4, TRAF3IP3, PIK3R5, JAK2, CLEC12A, FCGR3B, H2BC14, MORC3, ANKRD55, BCL2A1, CCR2,
GGTA1P, MEOX2, EPB42, STX11, GAB3, STK17B, AIM2, LYN, CTSW, APOL3, HCLS1, TAGAP, TAL1, GIMAP7, SPI1, MARCHF1, CR1, CLEC7A, PILRA, ARHGAP15, CLEC4D, MYO1F, RBM38, AC013264.1, C19orf38,
EVI2B, IKZF1, RP11-206L10.8, CD48, CELF2, IRF8, RGS10, BCL11B, AQP9, TBC1D31, DNASE1L3, LSP1, FAM107A, SASH3, LRRC25, RIPOR2, PADI4, XXBAC-BCX360G3.2, XXBAC-BPG554J19.2, SLAMF6, AL078584.1, MCEMP1, HCK, DDX11L10, PRKCQ,
HBA2, XK, C17orf67, DEFA3, HBM, MBNL3, IRAK3, IL18RAP, NRGN, P2RY13, GMFG, AC004076.9, RASSF2, MOB3A, OR2W3, P2RY10, KLRB1, H2AC8, ICAM3, TRBC1, WDFY4, CD52, H3C10, CLEC1B, CPNE5,
HBD, PTPN22, FCGR3A, H2AC14, NCF2, GYPA, RP11-632K20.7, GPR174, S100A9, ITGAM, CYRIA, LILRA1, GP9, MYL4, TRAC, PYHIN1, CCR1, SLAMF1, ZNF831, BTLA, MAX, STK10, LILRB2, PLEKHO1, GZMA,
BCL2L2-PABPN1, ERG, NEXN, TBX21, RP11-75L1.2, DAPP1, BTNL10P, PF4, ZNF75A, IPCEF1, GNLY, TMEM71, GFI1B, C11orf21, SSH2, CARD8, IL2RB, HBQ1, CMTM5, SH2D3C, AKNA, SIAH2, DISC1, LCP1, MATK,
FRMD3, ACRBP, CCL14, CMTM2, RASA3, RAB37, AHSP, GZMH, CD84, S100A8, GYPC, PTPRCAP, NKG7, CX3CR1, TPO, GP1BB, CXCR2, CD226, H2BC7, APOBEC3A, TRIM10, CAVIN2, COL24A1, DEFA4, DEFA1,
TUBB1, AKAP19, P2RY12, STON2, TXK, PRF1, LST1, APLF, IKZF3, SPX, GMPR, MPIG6B, FASLG, ARHGAP6, H4C6, RASGRP4, MTURN, PRKAR2B, CYTH4, ZNF438, CCL5, CD300LB, PTPN12, CTB-159G17.4, ZEB1
